lung pleomorphic carcinoma
Caenorhabditis elegans, Alliance of Genome Resources disease annotations

A pleomorphic carcinoma that is characterized by the presence of malignant glandular or squamous cells associated with malignant giant and spindle cells and that is located in the lung.

Identifier: DOID:0080899
Parent terms: is a lung carcinoma; is a pleomorphic carcinoma
Evidence codes: IEA electronic annotation

Associated genes (5):
- atgp-2 (Glycosyl hydrolase family 13 catalytic domain-containing protein): marker via orthology, IEA based on SLC3A2 (Hsa)
- aat-2 (Amino Acid Transporter): marker via orthology, IEA based on SLC7A5 (Hsa)
- aat-1 (Large neutral amino acids transporter small subunit 1): marker via orthology, IEA based on SLC7A5 (Hsa)
- aat-3 (Large neutral amino acids transporter small subunit 1): marker via orthology, IEA based on SLC7A5 (Hsa)
- atgp-1 (Aamy domain-containing protein;alpha-glucosidase): marker via orthology, IEA based on SLC3A2 (Hsa)
